Organism: Homo sapiens
Source: ChEA3, ARCHS4 co-expression library
Content: the 300 genes whose expression follows the factor's most closely across public RNA-seq samples

Co-expressed genes (300):
PRAME, RHOXF2B, ABCB10P4, GTSF1, CPED1, GAGE1, CTCFL, CDC45, SAGE1, MEIOB, NUP214, SSX1, UBE2L3, DSCR8, ACSM3, YDJC, GATA1, MAGEA6, OR51B4, UBAC1, GAGE12F, GAGE12G, GAGE2E, RHAG, FAM178B,
VENTXP3, ALDH1A2, MAGEA12, RANBP1, KCNH2, XKR3, CSAG1, ADAMTS14, GAGE2A, HBZ, MAGEA3, HMGN1P18, OR51B5, IGHVII-44-2, PHF19, HIC2, SSX2, MAGEA2, MAGEB1, HOXB9, VWDE, ZNF595, NMU, RPL23AP47, GAGE12J,
GYPE, UFD1, PPIL2, CRKL, CMBL, CT45A10, NAA11, MAGEC2, PKLR, CT55, GAGE13, SIGLEC26P, KMT5A, PAGE5, FAR2P4, HBE1, SSX3, ADAMTSL4, PIM1, SET, SSX2B, AK2, MAGEA1, HIRA, FADS1,
SNAP29, CT45A9, HBG2, TPTEP1, CIZ1, MAGEB2, RUMY4, HBG1, ABCB10P3, HOXB4, PA2G4, CR1L, UQCRH, KIF2C, PI4KAP2, ANP32B, CT45A8, HK1, RUMY3, CENPIP1, MDC1, MAGEC1, CSAG3, ASH2L, BRIX1,
SAMSN1, PASD1, ORC1, ESRRB, CYP2F2P, EXO1, GART, GABRE, CHML, USP24P1, FOXL2, PSMG1, RUMY2, KEL, FRG1GP, AMHR2, GYPA, RFESD, DSCR4, CSNK2B, SMYD3, CCNA2, UBBP4, MAPK1, CCT8,
SLC25A24P1, UCHL5, VARS1, CEP85, CYCS, PHF2P2, SSB, ARHGAP6, MDH2, SLC25A24P2, CSAG4, TUFMP1, NBPF6, SYCP2L, CCDC116, LRRC75A, AUNIP, NOC2L, STAT5A, MPP1, RPL23AP45, NUDT19, DGCR8, UROD, RUMY1,
RCC1, EPRS1, SLC6A8, YIF1B, SMIM30, PRSS21, OR2B6, PPIH, XAGE1B, ATP5PF, SPDYC, SNRPC, USP48, CSAG2, MT-ND4L, PPM1F, CACYBP, DDX21, ZNF280B, GAR1, TMEM209, SSX6P, RPL23AP42, XAGE1A, PYCR1,
PDCD2, HMMR, TOMM6, CYP1D1P, MRTO4, PICALM, DNAJC9, OR2AT4, SF3A3, EEF1E1, DCAF4L2, GMNN, MED15, GYPB, USP20, PLCD1, FH, TOMM20, MTIF2, CT47A1, YARS1, HDDC2, PAGE1, HEPH, PRKCB,
ZMYND8, COMT, SDHAF3, PYCR2, BMP2K, ZNF280A, BLVRB, LYPLA1, EXOSC8, TRMT2A, OR4F8P, CDCA8, PES1P1, BUB1, LYAR, GTPBP2, NCAPG2, SSX15P, EIF3J, PAGE2B, EIF2S2, ATP5PO, H2BC12, DNAJC2, EIF3M,
CTAG2, H1-2, PSMD5, RAD54L, HEMGN, CLIC2, OR8A1, BTF3, RPLP0, STRIP2, NRDC, TRAP1, TUBAL3, CDT1, ABL1, GSE1, RPL23AP21, STON2, CBS, SMC4, NBPF4, RSL1D1, KHDC1L, SSX4, SSX4B,
MRPL16, ARID3A, NAA15, STXBP5, LILRP1, NET1, SNRPG, SOD1P3, ICAM4, PRIM1, VCX3A, FOXR1, CCDC144NL, COL6A5, SPATC1L, YBX1, POTEE, RPS25, TEKT4P2, ARV1, CBFA2T3, IGF2BP1, ABO, DNAAF3, PKN3,
TPX2, DKC1, STIL, UTP11, GALNT5, MRPS22, TCP1, RHD, BCOR, TP53TG3F, TYMS, MT-CO2, MIS18A, MND1, SRRM1, NOP16, TBX1, RPL3P4, POLR2CP1, TSPYL6, MSH5-SAPCD1, MRPL2, TFAM, CPNE8, GARS1

Transcription factor: RHOXF2 (Rhox homeobox family member 2)
